Relations of Homo sapiens TMEM183A in MSigDB transcription factor motif sets, through Pathway Commons

TMEM183A has its expression controlled by CREB1.